Disease: irritable bowel syndrome
Species: Rattus norvegicus
Database: Rat Genome Database disease ontology annotations
Description: An intestinal disease that is characterized by chronic abdominal pain, discomfort, bloating, and alteration of bowel habits in the absence of any detectable organic cause.
Identifier: DOID:9778
Synonyms: IBD; irritable bowel syndromes; Irritable Colon; mucous colitis
Parent terms: is a syndrome; is a functional colonic disease
Evidence codes: IDA direct assay; IEP expression pattern; IMP mutant phenotype; ISO sequence orthology; ISS sequence or structural similarity

Genes annotated directly (21):
- Bdnf (brain-derived neurotrophic factor): ISO PMID:21997550
- Cbs (cystathionine beta synthase): severity, ISO PMID:27472293
- Cldn1 (claudin 1): ISO PMID:25277410
- Crhr1 (corticotropin releasing hormone receptor 1): IEP PMID:20096320
- Crhr2 (corticotropin releasing hormone receptor 2): IEP PMID:20096320
- Efnb2 (ephrin B2): IEP PMID:31601124
- Ephb2 (Eph receptor B2): IEP PMID:31601124 | ameliorates, IMP PMID:31601124
- Fos (Fos proto-oncogene, AP-1 transcription factor subunit): treatment, IEP PMID:22500715
- Gdnf (glial cell derived neurotrophic factor): treatment, IEP PMID:31188015
- Htr3a (5-hydroxytryptamine receptor 3A): severity, ISO PMID:21420406
- Htr7 (5-hydroxytryptamine receptor 7): IEP PMID:18167178
- Ikbkg (inhibitor of nuclear factor kappa B kinase regulatory subunit gamma): treatment, IDA PMID:22428658
- Il10 (interleukin 10): ISO from CTD PMID:12404228
- Il33 (interleukin 33): severity, ISO PMID:23172891
- Mir21 (microRNA 21): ISO PMID:23826144
- Mlxipl (MLX interacting protein-like): ISS from MouseDO
- Nos3 (nitric oxide synthase 3): IDA PMID:23691109
- Pdia3 (protein disulfide isomerase family A, member 3): IEP PMID:20367971 | severity, IMP PMID:26221224
- Rnf43 (ring finger protein 43): exacerbates, ISO PMID:29416670
- Rpsa (ribosomal protein SA): IEP PMID:20461717
- Tpsab1 (tryptase alpha/beta 1): ISO from CTD PMID:27749843
